Organism: Mus musculus
Source: Mouse Genome Informatics, Mammalian Phenotype annotations of single-gene genotypes

Genes whose perturbation gives this phenotype (7):
- Crkl (Crk like proto-oncogene, adaptor protein): Crkl<snoopy>/Crkl<snoopy> PMID:25565927
- Cyp51 (cytochrome P450, family 51): Cyp51<tm1.1Bfro>/Cyp51<tm1.1Bfro> PMID:21705796
- Ece1 (endothelin converting enzyme 1): Ece1<tm1Reh>/Ece1<tm1Reh> PMID:9449665
- Gas2l2 (growth arrest-specific 2 like 2): Gas2l2<tm1a(KOMP)Wtsi>/Gas2l2<tm1a(KOMP)Wtsi>
- Ift27 (intraflagellar transport 27): Ift27<tm1b(EUCOMM)Hmgu>/Ift27<tm1b(EUCOMM)Hmgu> PMID:25446516
- Otx2 (orthodenticle homeobox 2): Otx2<tm1Sia>/Otx2<+> PMID:7590242
- Psph (phosphoserine phosphatase): Psph<tm1a(EUCOMM)Hmgu>/Psph<tm1a(EUCOMM)Hmgu>

Phenotype: absent tongue
absence of the mobile mass of muscular tissue and surrounding epithelial tissue occupying the cavity of the mouth and forming part of the floor
Identifier: MP:0009905
Synonyms: aglossia; lingual aplasia; missing tongue; tongue agenesis; tongue aplasia
Parent terms: is a abnormal tongue morphology
